Gene set: HCT116
Species: Homo sapiens
Database: Harmonizome dataset CCLE Cell Line Gene Expression Profiles
Description: Human colon colorectal carcinoma cell line from a male organism. Human colon carcinoma cell line; established from the primary colon carcinoma of an adult man. (BRENDA Tissue and Enzyme Source Ontology, BTO_0001109)
Set type: cell line
Association: gene-cell line associations by differential expression of gene across cell lines
Measurement: gene expression by microarray

High expression (263):
DNAJC27-AS1, OR51B2, ABHD10, ITPRID2, DNAAF3, OR51I1, RCC1, RAC3, VTI1A, MCMBP, PDP1, CTU2, THRAP3, GRIN2B, CPOX, EIF5A, NPM3, NOLC1, AP1S3, EXOSC9, CHUK, SLC68A1, TCF25, MAGEB2, HYAL6P,
ZDHHC6, EZR, OR51B4, MTAP, JMJD8, WNT16, HSP90AB1, SFR1, ZIC5, EMC8, ULBP3, HPS6, XAB2, C16orf46, KCNQ2, KITLG, PSMD12, MRPL12, GABRD, MRPS23, M1AP, PHF5A, PGAM5, KLHDC4, MRPL2,
NTSR1, TRIB1, SYTL3, MCAT, ATG12, KRR1, ABRAXAS2, TRUB1, OR5K1, LYZL6, ST7-OT4, OR51B5, TIAL1, NME1, WDR43, MRPL38, MRPL1, CCDC124, C1QBP, PPP1R2C, PHB1, TCF7L2, RPF1, PDCD11, GEMIN4,
STK39, FRMD5, RFC5, XRCC4, NPW, LLPH, PTH, RRP9, POP1, NAF1, MPP7, RNF126, DOHH, TRPM2, ZNF205, TOMM22, CCDC59, TWNK, SH3RF1, SPATA2L, EDDM3B, WBP4, MAPK8, EIF4A3, PRKACB,
MRM3, ELAC2, HBE1, GCAT, MRPL58, TMEM52, BMS1, BCCIP, SHISA8, ASIP, JMJD6, AKAP12, HNRNPL, KRTAP3-3, PPRC1, SLC34A1, ARMH3, METAP1, PRPF4, RSPH3, POLR1C, KRT222, MRPL44, TBL3, NOC4L,
LTB4R2, NLRP6, PRR22, RAD51C, STRA13, SAMD3, CTR9, CTRL, C1orf174, CYB5B, SLC19A1, TSEN54, POLR3G, PWP2, POLR1E, KLHL17, GEMIN5, CATSPER3, SZRD1, KRTAP2-2, MSX1, CLDND1, GRPEL1, LIFR-AS1, TSR1,
ERVMER34-1, MTERF3, MRPL10, KXD1, NOL11, ARMC7, SNORA61, SNHG9, HAS3, CACUL1, RNF141, MRTO4, MRRF, METTL21C, LINC00477, MRPL43, ADAP2, SEC23IP, STIP1, MAP2K4, ACTR5, CHMP1A, RPUSD1, RFPL2, PPID,
NEIL2, MRPL42, HS3ST1, DYNLL2, H1-4, UTP11, UTP15, NUDC, MPHOSPH6, NOP56, LYAR, GAL, LTV1, TOP1, YRDC, GTSF1, SEC14L4, DPH7, UBE2U, CILP2, TFAP2E, NHLRC2, POLR3H, ARHGAP12, LOC285768,
LRRC3B, SAP30BP, CCDC137, C8orf76, DHODH, WDR75, NOC2L, TNFRSF18, GNL3, CCL16, SLC28A2, IL17B, FOXE3, CUTC, SLC25A22, HPR, DHX37, RBP7, RECQL4, SGTA, EREG, SRP68, CCT2, TRMT1, COA7,
FGF19, THUMPD3, THG1L, FOXN1, SLC45A1, DHX30, SUGT1, C11ORF48, PTPN11, RBM45, PPP3CA, PTRH2, PGGT1B, SMNDC1, ARHGEF19, CYB5D1, TTI2, EMG1, PLRG1, TIMCC, NOVA2, BRSK2, EIF3A, DHX34, MYH15,
MRPL27, DPH2, WRAP73, DHX9, RPS6KB1, SUPT16H, PMPCA, TRAV17, MIB2, ZNF584, CIMIP2B, CLUH, CHRNA10

Low expression (155):
KRTAP4-2, CD177, ATOSA, FRG2C, STAT5B, ARV1, TUG1, RAB5B, ZNF154, PHF14, SMAP1, CASC15, MSH3, MYOCD, CDH8, ABHD1, NCOR1, FMN1, HERC3, VSIG4, NRSN2, SSMEM1, TXNIP, SNX29, SCCPDH,
TAPBPL, PPP1R3E, C5AR2, SLC35F5, ADORA3, TP53TG1, FAM3A, SERINC3, MINDY1, CACFD1, TOGARAM1, TENM4, PCMTD1, HBP1, C1orf56, ACTN3, TTTY11, FBLN2, LOC100506207, SERPINA7, RLBP1, LINC01816, PBXIP1, YPEL5, ZNF605,
PTPRO, SPEN-AS1, ACAN, TLX1, CDNF, ZNF260, TMEM59, ZFYVE26, SLC35E2A, MAG, AGT, CD34, KRT1, NAT8, ARSA, MACO1, GPR62, CA7, TXNDC9, ZNF71, KMT2C, CPEB2, ASB8, RALYL, LOC51145,
PSG2, ARRDC1-AS1, PSG11, AGBL2, LTN1, EMC3, FAM234A, ADAMDEC1, HERPUD2, EDEM1, LOC284578, ZNF140, LOC100506354, MYL5, C1QB, PRG3, AGO4, PRKCI, LOC100507283, ETFRF1, LOC284023, PARP10, QNG1, DNAH8, ZER1,
CYP2B7P, PNRC1, PTPRB, PNLIPRP1, EFHC1, C16orf78, CLEC2B, STOML1, MCCC1, SCN4A, TULP2, ANKRD40CL, MBD6, INSRR, NSG2, CASD1, DMAC2L, NEURL2, HDC, SAMD10, GP1BA, TRIM44, COLCA1, BARX2, PCGEM1,
CHGA, SH3TC1, LOC100132356, ERP44, SLC71A1, PDCD4, TARBP1, TFF3, ST20, DPEP3, AAMDC, GK, ZNF615, ZNF26, VN1R1, ZNF10, ATG2B, DQX1, RASL12, TNFRSF1B, KCNK15, LGALS8-AS1, CYB561D1, TNNI1, S100A1,
TNNT2, CD3E, RIT1, KIR2DS4, HEXA
